PMC7992789 F3
Homo sapiens, Enrichr library PFOCR Pathways 2023

Study: PMC7992789
Set type: genes read from a pathway figure of a published paper
Resource: https://pfocr.wikipathways.org/

Genes (17):
ATG10, ATG12, ATG13, ATG16L1, ATG3, ATG5, ATG7, BCL2, LAMP2, MAK, MTOR, NBR1, PML, PTEN, SQSTM1, TSC1, TSC2
